DISEASES Curated Gene-Disease Association Evidence Scores
Organism: Homo sapiens
Source: Harmonizome
disease gene evidence scores by manual literature curation

juvenile myoclonic epilepsy: CACNB4, CLCN2, EFHC1, GABRA1, GABRD
  A adolescence-adult electroclinical syndrome that is characterized by brief, involuntary twitching of a muscle or a group of muscles (myoclonus) early in the morning with onset between 12 and 18 years. (Human Disease Ontology, DOID_4890)
adrenal gland hyperfunction: AIP, GNAS, PDE11A, PDE8B, PRKACA, PRKAR1A
gamma chain deficiency: IL2RG
  A severe combined immunodeficiency that is a X-linked SCID caused by mutations in genes encoding common gamma chain proteins shared by the interleukin (IL-2,4,7,9,16 and21) receptors resulting in a non-functional gamma chain, defective interleukin signalling, minimal or ascent T- and NK cells and non-functional B-cells. (Human Disease Ontology, DOID_0060013)
variable age at onset electroclinical syndrome: CSTB, EPM2A, NHLRC1
phgdh deficiency: PHGDH
  A serine deficiency that has_material_basis_in deficiency of phosphoglycerate dehydrogenase which results in a disruption of L-serine biosynthesis. (Human Disease Ontology, DOID_0050722)
glycogen storage disease i: G6PC1, SLC37A4
  A glycogen storage disease that has_material_basis_in deficiency of the glucose-6-phosphatase enzyme which impairs the ability of the liver to produce free glucose from glycogen and from gluconeogenesis and is characterized by accumulation of glycogen and fat in the liver and kidneys, resulting in hepatomegaly and renomegaly. (Human Disease Ontology, DOID_2749)
biotinidase deficiency: BTD
  A multiple carboxylase deficiency that involves a deficiency in biotinidase. (Human Disease Ontology, DOID_856)
biotin-responsive basal ganglia disease: SLC19A3
  OMIM mapping confirmed by DO. [SN]. (Human Disease Ontology, DOID_0050659)
sinoatrial node disease: HCN4, MYH6, SCN5A
  A heart conduction disease that is characterized by dysfunction of the impulse-generating (pacemaker) tissue located in the right atrium of the heart which generates normal sinus rhythm. (Human Disease Ontology, DOID_0050824)
holocarboxylase synthetase deficiency: HLCS
  A multiple carboxylase deficiency that involves a deficiency in holocarboxylase synthetase. (Human Disease Ontology, DOID_859)
purine nucleoside phosphorylase deficiency: PNP
  A combined T cell and B cell immunodeficiency that is a rare autosomal recessive metabolic disorder caused by a mutaion in the PNP gene and characterized mainly by decreased T-cell function. (Human Disease Ontology, DOID_5813)
aortic valve stenosis: ELN
  An aortic valve disease that has_physical_basis_in incomplete opening of the aortic valve. (Human Disease Ontology, DOID_1712)
phosphorus metabolism disease: CLCN5, DMP1, ENPP1, FGF23, PHEX, SLC34A3
chronic granulomatous disease: CYBA, CYBB, NCF1, NCF1C, NCF2, NCF4
  A phagocyte bactericidal dysfunction characterized by an inability to resist repeated infectious diseases and a tendency to develop chronic inflammation. Life-threatening recurrent fungal and bacterial infections affecting the skin, lungs, and bones may occur along with swollen areas of inflamed tissues known as granulomas that can be widely distributed. (Human Disease Ontology, DOID_3265)
wolff-parkinson-white syndrome: PRKAG2
  A disorder of the cardiac conduction system of the heart characterized by ventricular preexcitation due to the presence of an abnormal accessory atrioventricular electrical conduction pathway. (Human Phenotype Ontology, HP_0001716)
familial lipoprotein lipase deficiency: LPL
  OMIM mapping confirmed by DO. [SN]. (Human Disease Ontology, DOID_14118)
ornithine carbamoyltransferase deficiency: OTC
  An urea cycle disorder that involves a mutated and ineffective form of the enzyme ornithine transcarbamylase. (Human Disease Ontology, DOID_9271)
retinal vascular disease: FZD4, LRP5, NDP
notochordal cancer: TBXT
  An embryonal cancer and bone cancer and mesenchymal cell neoplasm that is located_in the notochord. (Human Disease Ontology, DOID_3303)
multiple sclerosis: CYP27B1, HLA-DRB1, IL2RA, IL7R, TNFRSF1A
  A demyelinating disease that involves damage to the fatty myelin sheaths around the axons of the brain and spinal cord resulting in demyelination and scarring. (Human Disease Ontology, DOID_2377)
cranial nerve disease: CHN1
  A neuropathy that is located_in one of the twelve cranial nerves. (Human Disease Ontology, DOID_5656)
dihydropyrimidine dehydrogenase deficiency: DPYD
  A purine-pyrimidine metabolic disorder that is an autosomal recessive metabolic disorder in which there is absent or significantly decreased activity of dihydropyrimidine dehydrogenase, an enzyme involved in the metabolism of uracil and thymine. (Human Disease Ontology, DOID_14218)
ullrich congenital muscular dystrophy: COL6A1, COL6A2, COL6A3
  OMIM mapping confirmed by DO. [SN]. (Human Disease Ontology, DOID_0050558)
familial juvenile hyperuricemic nephropathy: UMOD
  A kidney disease that is characterized by hyperuricemia with renal uric acid under-excretion, gout and chronic kidney disease. (Human Disease Ontology, DOID_0060062)
hereditary mucosal leukokeratosis: KRT13, KRT4
  A skin disease characterized by a defect in the normal process of keratinization of the mucosa. (Human Disease Ontology, DOID_0050448)
congenital diaphragmatic hernia: GATA4, ZFPM2
  A diaphragm disease characterized by the lack of development of all or part of the diaphragm, which results in an abnormal opening that allows the stomach and intestines to move into the chest cavity and crowd the heart and lungs. (Human Disease Ontology, DOID_3827)
